intracellular transport (GO:0046907)
Homo sapiens, miEAA, GO Annotations indirect mature

microRNAs (575):
hsa-let-7b-5p, hsa-miR-1-3p, hsa-miR-100-5p, hsa-miR-101-3p, hsa-miR-105-5p, hsa-miR-106b-5p, hsa-miR-10b-5p, hsa-miR-1180-3p, hsa-miR-1180-5p, hsa-miR-1193, hsa-miR-1197, hsa-miR-1199-5p, hsa-miR-1207-5p, hsa-miR-122-5p, hsa-miR-1224-3p, hsa-miR-1233-5p, hsa-miR-124-3p, hsa-miR-1247-3p, hsa-miR-1249-5p, hsa-miR-1250-3p, hsa-miR-1252-3p, hsa-miR-1253, hsa-miR-125a-3p, hsa-miR-125b-2-3p, hsa-miR-1260b,
hsa-miR-127-5p, hsa-miR-1272, hsa-miR-1273h-5p, hsa-miR-128-3p, hsa-miR-1283, hsa-miR-1285-3p, hsa-miR-1286, hsa-miR-1292-3p, hsa-miR-1303, hsa-miR-1305, hsa-miR-1306-5p, hsa-miR-130a-3p, hsa-miR-130b-3p, hsa-miR-130b-5p, hsa-miR-1321, hsa-miR-133a-3p, hsa-miR-138-1-3p, hsa-miR-140-3p, hsa-miR-143-5p, hsa-miR-144-3p, hsa-miR-146a-3p, hsa-miR-146a-5p, hsa-miR-146b-5p, hsa-miR-1470, hsa-miR-147a,
hsa-miR-148a-3p, hsa-miR-148b-3p, hsa-miR-149-3p, hsa-miR-150-5p, hsa-miR-151a-5p, hsa-miR-152-3p, hsa-miR-153-5p, hsa-miR-154-3p, hsa-miR-155-5p, hsa-miR-15a-5p, hsa-miR-15b-5p, hsa-miR-16-2-3p, hsa-miR-16-5p, hsa-miR-17-5p, hsa-miR-181a-5p, hsa-miR-181b-5p, hsa-miR-181c-3p, hsa-miR-181c-5p, hsa-miR-181d-5p, hsa-miR-182-3p, hsa-miR-1827, hsa-miR-183-3p, hsa-miR-185-5p, hsa-miR-186-5p, hsa-miR-187-5p,
hsa-miR-18a-3p, hsa-miR-18a-5p, hsa-miR-18b-5p, hsa-miR-1908-5p, hsa-miR-192-3p, hsa-miR-192-5p, hsa-miR-193b-3p, hsa-miR-195-3p, hsa-miR-195-5p, hsa-miR-1976, hsa-miR-199a-3p, hsa-miR-199a-5p, hsa-miR-199b-3p, hsa-miR-19a-3p, hsa-miR-19a-5p, hsa-miR-19b-1-5p, hsa-miR-19b-2-5p, hsa-miR-19b-3p, hsa-miR-200c-5p, hsa-miR-204-3p, hsa-miR-204-5p, hsa-miR-2052, hsa-miR-20a-5p, hsa-miR-20b-5p, hsa-miR-21-5p,
hsa-miR-211-5p, hsa-miR-2115-3p, hsa-miR-2116-3p, hsa-miR-2116-5p, hsa-miR-2117, hsa-miR-214-3p, hsa-miR-215-3p, hsa-miR-215-5p, hsa-miR-216a-3p, hsa-miR-218-5p, hsa-miR-219a-2-3p, hsa-miR-22-5p, hsa-miR-221-3p, hsa-miR-222-3p, hsa-miR-222-5p, hsa-miR-224-3p, hsa-miR-2278, hsa-miR-2355-3p, hsa-miR-2355-5p, hsa-miR-2392, hsa-miR-24-3p, hsa-miR-2467-3p, hsa-miR-25-3p, hsa-miR-2682-5p, hsa-miR-26b-5p,
hsa-miR-27a-3p, hsa-miR-27b-3p, hsa-miR-27b-5p, hsa-miR-28-5p, hsa-miR-299-3p, hsa-miR-301a-3p, hsa-miR-301b-3p, hsa-miR-302b-5p, hsa-miR-302d-5p, hsa-miR-30a-5p, hsa-miR-30b-3p, hsa-miR-30b-5p, hsa-miR-30c-1-3p, hsa-miR-30c-2-3p, hsa-miR-3120-3p, hsa-miR-3122, hsa-miR-3123, hsa-miR-3124-3p, hsa-miR-3124-5p, hsa-miR-3125, hsa-miR-3129-5p, hsa-miR-3133, hsa-miR-3135b, hsa-miR-3137, hsa-miR-3139,
hsa-miR-3143, hsa-miR-3153, hsa-miR-3162-5p, hsa-miR-3165, hsa-miR-3173-3p, hsa-miR-3176, hsa-miR-3184-3p, hsa-miR-3187-3p, hsa-miR-3187-5p, hsa-miR-3192-3p, hsa-miR-32-5p, hsa-miR-3202, hsa-miR-320a-3p, hsa-miR-324-3p, hsa-miR-331-3p, hsa-miR-335-5p, hsa-miR-340-3p, hsa-miR-34a-5p, hsa-miR-34b-5p, hsa-miR-34c-5p, hsa-miR-3529-3p, hsa-miR-3614-3p, hsa-miR-3618, hsa-miR-3619-5p, hsa-miR-363-3p,
hsa-miR-363-5p, hsa-miR-3646, hsa-miR-3652, hsa-miR-3658, hsa-miR-3662, hsa-miR-3663-3p, hsa-miR-3664-3p, hsa-miR-3664-5p, hsa-miR-3666, hsa-miR-367-3p, hsa-miR-3672, hsa-miR-3679-3p, hsa-miR-3681-3p, hsa-miR-3689a-3p, hsa-miR-3689a-5p, hsa-miR-3689b-3p, hsa-miR-3689b-5p, hsa-miR-3689c, hsa-miR-3689e, hsa-miR-3689f, hsa-miR-369-3p, hsa-miR-3691-5p, hsa-miR-3692-3p, hsa-miR-370-3p, hsa-miR-3714,
hsa-miR-371a-5p, hsa-miR-371b-5p, hsa-miR-372-5p, hsa-miR-373-5p, hsa-miR-374b-5p, hsa-miR-374c-3p, hsa-miR-374c-5p, hsa-miR-375-3p, hsa-miR-376c-3p, hsa-miR-377-3p, hsa-miR-377-5p, hsa-miR-378a-5p, hsa-miR-382-5p, hsa-miR-383-3p, hsa-miR-3913-5p, hsa-miR-3916, hsa-miR-3925-5p, hsa-miR-3929, hsa-miR-3934-5p, hsa-miR-3935, hsa-miR-3938, hsa-miR-3939, hsa-miR-3942-5p, hsa-miR-3944-5p, hsa-miR-3945,
hsa-miR-3976, hsa-miR-3977, hsa-miR-409-5p, hsa-miR-410-3p, hsa-miR-412-3p, hsa-miR-421, hsa-miR-423-5p, hsa-miR-425-5p, hsa-miR-4252, hsa-miR-4253, hsa-miR-4257, hsa-miR-4262, hsa-miR-4269, hsa-miR-4270, hsa-miR-4273, hsa-miR-4279, hsa-miR-4282, hsa-miR-4284, hsa-miR-4286, hsa-miR-4287, hsa-miR-4291, hsa-miR-4292, hsa-miR-4293, hsa-miR-4295, hsa-miR-4302,
hsa-miR-4308, hsa-miR-4311, hsa-miR-432-5p, hsa-miR-4423-5p, hsa-miR-4425, hsa-miR-4426, hsa-miR-4430, hsa-miR-4431, hsa-miR-4432, hsa-miR-4433a-3p, hsa-miR-4434, hsa-miR-4435, hsa-miR-4437, hsa-miR-4438, hsa-miR-4441, hsa-miR-4445-5p, hsa-miR-4446-5p, hsa-miR-4452, hsa-miR-4457, hsa-miR-4469, hsa-miR-4478, hsa-miR-4486, hsa-miR-4497, hsa-miR-449a, hsa-miR-449b-3p,
hsa-miR-449b-5p, hsa-miR-449c-5p, hsa-miR-450a-1-3p, hsa-miR-4510, hsa-miR-4516, hsa-miR-451a, hsa-miR-4522, hsa-miR-4533, hsa-miR-4537, hsa-miR-454-3p, hsa-miR-454-5p, hsa-miR-455-3p, hsa-miR-4633-3p, hsa-miR-4639-3p, hsa-miR-4646-5p, hsa-miR-4647, hsa-miR-4649-3p, hsa-miR-4649-5p, hsa-miR-4662a-3p, hsa-miR-4662b, hsa-miR-4667-3p, hsa-miR-4668-5p, hsa-miR-4677-5p, hsa-miR-4685-3p, hsa-miR-4694-3p,
hsa-miR-4695-5p, hsa-miR-4698, hsa-miR-4701-5p, hsa-miR-4703-5p, hsa-miR-4713-5p, hsa-miR-4714-5p, hsa-miR-4716-5p, hsa-miR-4722-3p, hsa-miR-4722-5p, hsa-miR-4724-3p, hsa-miR-4728-5p, hsa-miR-4729, hsa-miR-4735-3p, hsa-miR-4738-3p, hsa-miR-4739, hsa-miR-4742-5p, hsa-miR-4747-5p, hsa-miR-4755-5p, hsa-miR-4756-5p, hsa-miR-4762-3p, hsa-miR-4763-3p, hsa-miR-4768-3p, hsa-miR-4769-3p, hsa-miR-4777-5p, hsa-miR-4778-3p,
hsa-miR-4779, hsa-miR-4781-3p, hsa-miR-4786-3p, hsa-miR-4786-5p, hsa-miR-4793-3p, hsa-miR-4797-5p, hsa-miR-483-5p, hsa-miR-484, hsa-miR-485-5p, hsa-miR-487a-3p, hsa-miR-487a-5p, hsa-miR-487b-5p, hsa-miR-488-3p, hsa-miR-490-3p, hsa-miR-490-5p, hsa-miR-498-5p, hsa-miR-5006-3p, hsa-miR-500a-3p, hsa-miR-500b-3p, hsa-miR-5011-5p, hsa-miR-508-5p, hsa-miR-510-5p, hsa-miR-511-3p, hsa-miR-512-5p, hsa-miR-513a-5p,
hsa-miR-513b-5p, hsa-miR-513c-5p, hsa-miR-514b-5p, hsa-miR-5186, hsa-miR-5189-3p, hsa-miR-5189-5p, hsa-miR-518a-5p, hsa-miR-518d-5p, hsa-miR-518e-5p, hsa-miR-518f-5p, hsa-miR-5193, hsa-miR-5196-5p, hsa-miR-5197-3p, hsa-miR-519a-5p, hsa-miR-519b-5p, hsa-miR-519c-5p, hsa-miR-519d-3p, hsa-miR-520c-5p, hsa-miR-520d-5p, hsa-miR-520f-5p, hsa-miR-522-3p, hsa-miR-522-5p, hsa-miR-523-5p, hsa-miR-524-5p, hsa-miR-526a-5p,
hsa-miR-527, hsa-miR-532-3p, hsa-miR-543, hsa-miR-544a, hsa-miR-545-5p, hsa-miR-548aa, hsa-miR-548ac, hsa-miR-548ao-5p, hsa-miR-548ap-3p, hsa-miR-548at-5p, hsa-miR-548au-3p, hsa-miR-548ax, hsa-miR-548b-3p, hsa-miR-548bb-3p, hsa-miR-548d-3p, hsa-miR-548h-3p, hsa-miR-548m, hsa-miR-548s, hsa-miR-548t-3p, hsa-miR-548u, hsa-miR-548z, hsa-miR-550a-3p, hsa-miR-552-3p, hsa-miR-5571-5p, hsa-miR-5580-5p,
hsa-miR-5584-5p, hsa-miR-5586-3p, hsa-miR-5590-5p, hsa-miR-561-5p, hsa-miR-564, hsa-miR-568, hsa-miR-5681a, hsa-miR-5683, hsa-miR-5692a, hsa-miR-5693, hsa-miR-5696, hsa-miR-570-3p, hsa-miR-5703, hsa-miR-574-5p, hsa-miR-576-3p, hsa-miR-580-5p, hsa-miR-588, hsa-miR-589-3p, hsa-miR-589-5p, hsa-miR-593-5p, hsa-miR-603, hsa-miR-605-3p, hsa-miR-6077, hsa-miR-6079, hsa-miR-6086,
hsa-miR-612, hsa-miR-6127, hsa-miR-6128, hsa-miR-6129, hsa-miR-6130, hsa-miR-6133, hsa-miR-615-3p, hsa-miR-616-5p, hsa-miR-623, hsa-miR-627-3p, hsa-miR-635, hsa-miR-636, hsa-miR-649, hsa-miR-6499-3p, hsa-miR-6500-5p, hsa-miR-6501-5p, hsa-miR-6508-5p, hsa-miR-6510-5p, hsa-miR-6512-3p, hsa-miR-6513-5p, hsa-miR-6515-5p, hsa-miR-6516-5p, hsa-miR-652-5p, hsa-miR-655-3p, hsa-miR-661,
hsa-miR-664a-3p, hsa-miR-665, hsa-miR-670-5p, hsa-miR-671-5p, hsa-miR-6715b-5p, hsa-miR-6720-5p, hsa-miR-6727-3p, hsa-miR-6729-5p, hsa-miR-6730-5p, hsa-miR-6732-3p, hsa-miR-6733-5p, hsa-miR-6734-3p, hsa-miR-6739-3p, hsa-miR-6739-5p, hsa-miR-6745, hsa-miR-6747-3p, hsa-miR-6748-5p, hsa-miR-6749-3p, hsa-miR-6751-3p, hsa-miR-6754-3p, hsa-miR-6754-5p, hsa-miR-6756-5p, hsa-miR-6757-5p, hsa-miR-6758-3p, hsa-miR-6759-5p,
hsa-miR-676-3p, hsa-miR-6760-3p, hsa-miR-6760-5p, hsa-miR-6766-5p, hsa-miR-6774-5p, hsa-miR-6777-3p, hsa-miR-6778-3p, hsa-miR-6778-5p, hsa-miR-6779-5p, hsa-miR-6780a-5p, hsa-miR-6782-3p, hsa-miR-6783-5p, hsa-miR-6785-5p, hsa-miR-6788-5p, hsa-miR-6790-3p, hsa-miR-6791-5p, hsa-miR-6793-5p, hsa-miR-6797-5p, hsa-miR-6799-5p, hsa-miR-6801-3p, hsa-miR-6801-5p, hsa-miR-6804-5p, hsa-miR-6807-5p, hsa-miR-6808-5p, hsa-miR-6810-3p,
hsa-miR-6817-5p, hsa-miR-6818-5p, hsa-miR-6821-3p, hsa-miR-6827-3p, hsa-miR-6828-5p, hsa-miR-6830-5p, hsa-miR-6832-3p, hsa-miR-6835-5p, hsa-miR-6837-3p, hsa-miR-6843-3p, hsa-miR-6847-3p, hsa-miR-6848-3p, hsa-miR-6849-3p, hsa-miR-6859-5p, hsa-miR-6860, hsa-miR-6862-5p, hsa-miR-6864-3p, hsa-miR-6866-5p, hsa-miR-6867-3p, hsa-miR-6867-5p, hsa-miR-6869-5p, hsa-miR-6878-5p, hsa-miR-6881-5p, hsa-miR-6882-3p, hsa-miR-6883-3p,
hsa-miR-6883-5p, hsa-miR-6884-5p, hsa-miR-6891-5p, hsa-miR-6893-3p, hsa-miR-6893-5p, hsa-miR-7-1-3p, hsa-miR-7-5p, hsa-miR-708-5p, hsa-miR-7106-5p, hsa-miR-7112-5p, hsa-miR-7113-3p, hsa-miR-7114-3p, hsa-miR-7151-3p, hsa-miR-7153-5p, hsa-miR-7156-5p, hsa-miR-7160-5p, hsa-miR-7161-5p, hsa-miR-744-3p, hsa-miR-744-5p, hsa-miR-759, hsa-miR-761, hsa-miR-764, hsa-miR-765, hsa-miR-766-3p, hsa-miR-767-5p,
hsa-miR-769-5p, hsa-miR-7703, hsa-miR-7843-3p, hsa-miR-7853-5p, hsa-miR-7856-5p, hsa-miR-7977, hsa-miR-8067, hsa-miR-8485, hsa-miR-873-3p, hsa-miR-873-5p, hsa-miR-877-5p, hsa-miR-887-5p, hsa-miR-890, hsa-miR-9-5p, hsa-miR-922, hsa-miR-92a-3p, hsa-miR-92b-3p, hsa-miR-93-5p, hsa-miR-934, hsa-miR-936, hsa-miR-939-3p, hsa-miR-940, hsa-miR-95-5p, hsa-miR-98-5p, hsa-miR-99a-5p
